Organism: Homo sapiens
Source: Enrichr library Rummagene kinases
Set type: gene sets mined from supplementary tables of open-access papers
Resource: https://rummagene.com/

Genes (23):
- ABL2 (ABL proto-oncogene 2, non-receptor tyrosine kinase)
- MSH2 (mutS homolog 2)
- LTK (leukocyte receptor tyrosine kinase)
- CD79A (CD79a molecule)
- NOTCH1 (notch receptor 1)
- DNMT3A (DNA methyltransferase 3 alpha)
- IRS2 (insulin receptor substrate 2)
- PRKDC (protein kinase, DNA-activated, catalytic subunit)
- DDR2 (discoidin domain receptor tyrosine kinase 2)
- ALK (ALK receptor tyrosine kinase)
- BRCA2 (BRCA2 DNA repair associated)
- TSC2 (TSC complex subunit 2)
- PTPN11 (protein tyrosine phosphatase non-receptor type 11)
- SMARCA4 (SWI/SNF related BAF chromatin remodeling complex subunit ATPase 4)
- NF1 (neurofibromin 1)
- PKHD1 (PKHD1 ciliary IPT domain containing fibrocystin/polyductin)
- LRP1B (LDL receptor related protein 1B)
- MSH6 (mutS homolog 6)
- IKBKE (inhibitor of nuclear factor kappa B kinase subunit epsilon)
- FGFR3 (fibroblast growth factor receptor 3)
- TOP1 (DNA topoisomerase I)
- MYCN (MYCN proto-oncogene, bHLH transcription factor)
- PIK3CG (phosphatidylinositol-4,5-bisphosphate 3-kinase catalytic subunit gamma)

Set: PMC4064312-gm453-S1.DOCX-7-ABL2 ABL2
Study: PMC4064312
